Organism: Dictyostelium discoideum
Source: Gene Ontology annotations
Aspect: biological process
Evidence codes: IMP mutant phenotype

Genes annotated directly (3):
- rab2A (Rab GTPase): involved in, IMP PMID:25157910
- rab7A (Rab GTPase): acts upstream of or within, IMP PMID:9243512
- racH (Rho GTPase): acts upstream of or within, IMP PMID:17004322

Further genes annotated to more specific terms (17):
cpnA, lvsG, rab14, DDB_G0292878, dnajc13, lvsB, p2xA, DDB_G0291275, pldB, ndkC-1, ndkC-2, fam45, rabS, vps45, DDB_G0269546, paxB, DDB_G0288147

GO term: regulation of vesicle-mediated transport
Any process that modulates the rate, frequency, or extent of vesicle-mediated transport, the directed movement of substances, either within a vesicle or in the vesicle membrane, into, out of or within a cell.
Identifier: GO:0060627
Parent terms: is a regulation of cellular process; is a regulation of transport
Regulates: regulates vesicle-mediated transport
Child terms with annotated genes: regulation of exocytosis (7); regulation of vesicle fusion (5); regulation of early endosome to late endosome transport (3); regulation of endocytic recycling (2)
